Organism: Homo sapiens
Source: Enrichr library DisGeNET
Set type: genes associated with a disease
Resource: https://www.disgenet.org

Genes (11):
- ALOX5 (arachidonate 5-lipoxygenase)
- ATP5F1A (ATP synthase F1 subunit alpha)
- CPS1 (carbamoyl-phosphate synthase 1)
- HSPA9 (heat shock protein family A (Hsp70) member 9)
- HSPD1 (heat shock protein family D (Hsp60) member 1)
- IRAK3 (interleukin 1 receptor associated kinase 3)
- MMP2 (matrix metallopeptidase 2)
- NOS2 (nitric oxide synthase 2)
- OTC (ornithine transcarbamylase)
- PLG (plasminogen)
- SOD2 (superoxide dismutase 2)

Gene list: Endotoxemia
